Organism: Mus musculus
Source: CellMarker 2.0
Tissue: Cerebral cortex
Condition: normal

Marker genes (1):
- Dlx2 (distal-less homeobox 2): experiment (PMID 34912114)

Cell type: GABAergic inhibitory neuron, Cerebral cortex
Papers: Individual human cortical progenitors can produce excitatory and inhibitory neurons. Nature 2021 (PMID 34912114)
